Chorea
Mus musculus, miEAA, MNDR precursor

microRNAs (55):
- mmu-mir-100
- mmu-mir-127
- mmu-mir-132
- mmu-mir-135b
- mmu-mir-136
- mmu-mir-137
- mmu-mir-139
- mmu-mir-141
- mmu-mir-143
- mmu-mir-146a
- mmu-mir-148a
- mmu-mir-150
- mmu-mir-152
- mmu-mir-153
- mmu-mir-154
- mmu-mir-181c
- mmu-mir-181d
- mmu-mir-182
- mmu-mir-183
- mmu-mir-18a
- mmu-mir-199b
- mmu-mir-200a
- mmu-mir-200b
- mmu-mir-200c
- mmu-mir-205
- mmu-mir-207
- mmu-mir-212
- mmu-mir-214
- mmu-mir-216a
- mmu-mir-22
- mmu-mir-221
- mmu-mir-222
- mmu-mir-29a
- mmu-mir-29b-1
- mmu-mir-29b-2
- mmu-mir-29c
- mmu-mir-323
- mmu-mir-326
- mmu-mir-335
- mmu-mir-338
- mmu-mir-34a
- mmu-mir-34b
- mmu-mir-361
- mmu-mir-369
- mmu-mir-381
- mmu-mir-384
- mmu-mir-429
- mmu-mir-448
- mmu-mir-455
- mmu-mir-669c
- mmu-mir-674
- mmu-mir-693
- mmu-mir-708
- mmu-mir-744
- mmu-mir-96
